Golgi organization
Xenopus tropicalis, Gene Ontology annotations

A process that is carried out at the cellular level which results in the assembly, arrangement of constituent parts, or disassembly of the Golgi apparatus.

Identifier: GO:0007030
Synonyms: Golgi apparatus organization; Golgi organisation
Parent terms: is a organelle organization; part of endomembrane system organization
Child terms with annotated genes: vesicle fusion with Golgi apparatus (7); Golgi inheritance (3); Golgi ribbon formation (3); Golgi disassembly (1); Golgi reassembly (2)
Aspect: biological process
Evidence codes: IBA biological aspect of ancestor; IEA electronic annotation; ISS sequence or structural similarity

Genes annotated directly (9):
- cog2 (component of oligomeric golgi complex 2): acts upstream of or within, IEA | involved in, IBA
- hace1 (HECT domain and ankyrin repeat containing E3 ubiquitin protein ligase 1): acts upstream of or within, ISS
- golph3l (golgi phosphoprotein 3-like): acts upstream of or within, ISS | involved in, IBA
- blzf1 (basic leucine zipper nuclear factor 1): acts upstream of or within, IEA | involved in, IBA
- lysmd3 (LysM, putative peptidoglycan-binding, domain containing 3): acts upstream of or within, ISS | involved in, IBA
- LOC116411584 (TBC1 domain family member 20-like): acts upstream of or within, IEA
- arl1 (ARF like GTPase 1): acts upstream of or within, ISS
- golga5 (golgin A5): acts upstream of or within, IEA | involved in, IBA
- tbc1d20 (TBC1 domain family member 20): acts upstream of or within, IEA

Genes annotated directly: involved in, IBA (35):
plekhm2 tmed10 tmed7 acbd3 nsfl1c cog7 golph3 ubxn2a tmed2 tmed4 pi4k2a arfgef1 gp25l gorasp2 atp8b1 tmed10l tmed9 atp8b3 trip11 surf4 tjap1 cog3 atp8b4 golga2 tmed1
surf4.2 gbf1 gorasp1 cog4 huwe1 dym XB994119 tango2 ubxn2b pi4k2b

Further genes annotated to more specific terms (13):
bet1, optn, pdcd10, plk3, sec22b, tmed5, uso1, vamp4, vcpip1, vti1a, vti1b, yipf4, yipf7
